XBP1 (Homo sapiens): relations recorded in curated interaction databases

XBP1 interacts with APEX1 (BioGRID) [PMID 28986522]; ATF2 (BIND) [PMID 15546613]; ATF6 (BIND/IntAct/BioGRID) [PMID 12805554, 20102225, 23661758]; ATF6B (IntAct/BioGRID) [PMID 23661758]; CANX (IntAct) [PMID 25239945]; CCDC102B (IntAct/BioGRID) [PMID 28514442]; CEBPD (BioGRID) [PMID 29601799]; CREBZF (BIND/IntAct/BioGRID) [PMID 12805554, 20102225, 23661758]; CROCC (IntAct/BioGRID) [PMID 28514442]; CROCCP2 (BioGRID) [PMID 33961781]; DENND4A (BIND) [PMID 14980218]; DERL1 (IntAct/BioGRID) [PMID 25239945]; E2F1 (BIND) [PMID 11799066, 11799067]; E2F4 (BIND) [PMID 11799066, 11799067, 15525513, 15782160]; ESR1 (BIND/BioGRID/HPRD) [PMID 12954762, 16009131]; FAS (BioGRID) [PMID 34917906]; FBXW7 (BioGRID) [PMID 30783083]; FOS (BioGRID/HPRD) [PMID 1903538]; FOXA1 (BIND) [PMID 16009131]; FUBP3 (IntAct/BioGRID) [PMID 20211142]; GLI1 (IntAct/BioGRID) [PMID 20211142]; H1-0 (IntAct/BioGRID) [PMID 20211142]; H1-10 (IntAct/BioGRID) [PMID 20211142]; H3-4 (BIND) [PMID 15680324]; HDGF (IntAct/BioGRID) [PMID 20211142].
XBP1 interacts with HEATR6 (BIND) [PMID 16009131]; HIF1A (IntAct/DIP) [PMID 24670641]; HM13 (IntAct/BioGRID) [PMID 25239945]; HSPA5 (IntAct) [PMID 25239945]; JUN (BIND) [PMID 15546613]; KAT2A (BioGRID) [PMID 25426559]; KAT2B (BioGRID) [PMID 25426559]; MCM2 (BioGRID) [PMID 25963833]; MDM2 (BioGRID) [PMID 29057323]; MTNR1B (IntAct/BioGRID) [PMID 26514267]; MYC (BIND) [PMID 12808131]; NFYA (BioGRID) [PMID 31387940]; NFYB (BioGRID) [PMID 31387940]; NFYC (BioGRID) [PMID 31387940]; NR0B2 (IntAct/BioGRID) [PMID 20211142]; PCBD2 (IntAct/BioGRID) [PMID 20211142]; PIK3R1 (BioGRID) [PMID 35871160]; POLR2A (BIND) [PMID 15899964, 16009131]; POU5F1 (BioGRID) [PMID 29601799]; PRNP (BioGRID) [PMID 36543142]; PSMA5 (IntAct/BioGRID) [PMID 19941857]; PSMA6 (IntAct/BioGRID) [PMID 19941857]; PSMA7 (IntAct) [PMID 19941857]; PSMA8 (BioGRID) [PMID 19941857]; RBL2 (BIND/IntAct/BioGRID) [PMID 15525513, 20211142].
XBP1 interacts with RELA (BIND) [PMID 14527995]; RIGI (BioGRID) [PMID 32513696]; RNF139 (IntAct) [PMID 25239945]; SP1 (BIND) [PMID 14980218]; SRSF1 (IntAct/BioGRID) [PMID 20211142]; SSX4 (IntAct/BioGRID) [PMID 20211142]; SSX4B (IntAct/BioGRID) [PMID 20211142]; TAF1 (BIND) [PMID 12808131, 15899964]; TP53 (BIND) [PMID 14980218]; TRIP4 (IntAct/BioGRID) [PMID 20211142]; UBE2I (BioGRID) [PMID 23470653]; UBE2V1 (IntAct/BioGRID) [PMID 32296183]; VIM (IntAct) [PMID 19941857]; ZNF440 (IntAct/BioGRID) [PMID 20211142]; ZNF580 (IntAct/BioGRID) [PMID 20211142].
XBP1 is in a complex with ATF6 (IntAct) [PMID 14681455, 17765680, 23661758, 28186491, 32046286]; ATF6B (IntAct) [PMID 14681455, 17765680, 23661758, 28186491, 32046286].